Organism: Xenopus tropicalis
Source: Alliance of Genome Resources disease annotations
Evidence codes: IEA electronic annotation

Associated genes (1):
- nefh (neurofilament heavy chain): marker via orthology, IEA based on NEFH (Hsa)

Disease: autoimmune optic neuritis
An autoimmune disease of peripheral nervous system that is located in the neuron projection bundle connecting eye with brain.
Identifier: DOID:0040089
Parent terms: is a autoimmune disease of peripheral nervous system; is a optic neuritis
